Disease: Streptococcal Infections
Species: Rattus norvegicus
Database: Rat Genome Database disease ontology annotations
Description: Infections with bacteria of the genus STREPTOCOCCUS.
Identifier: DOID:9006844
Synonyms: Streptococcal Infection
Parent terms: is a Gram-Positive Bacterial Infections
Child terms with annotated genes: Streptococcus pneumonia (16); rheumatic fever (25); Pneumococcal Infections (58)
Evidence codes: ISO sequence orthology

Genes annotated directly (6):
- Lcn2 (lipocalin 2): ISO PMID:16153241
- Il17a (interleukin 17A): ISO PMID:22384827
- Cd86 (CD86 molecule): ISO PMID:16861672
- Tlr2 (toll-like receptor 2): severity, ISO PMID:19179417
- Mx1 (MX dynamin like GTPase 1): ISO PMID:28077283
- Tnf (tumor necrosis factor): ISO PMID:8302123

Further genes annotated to more specific terms (89):
- Acta2 (actin alpha 2, smooth muscle)
- Adam17 (ADAM metallopeptidase domain 17)
- Aicda (activation-induced cytidine deaminase)
- Alox5 (arachidonate 5-lipoxygenase)
- Aqp4 (aquaporin 4)
- Atm (ATM serine/threonine kinase)
- Bax (BCL2 associated X, apoptosis regulator)
- Btk (Bruton tyrosine kinase)
- C3 (complement C3)
- C5 (complement C5)
- Camp (cathelicidin antimicrobial peptide)
- Ccl5 (C-C motif chemokine ligand 5)
- Cd14 (CD14 molecule)
- Cd209d (CD209d molecule)
- Cd36 (CD36 molecule)
- Cfh (complement factor H)
- Chi3l1 (chitinase 3 like 1)
- Clec4m (C-type lectin domain family 4 member M)
- Col1a1 (collagen type I alpha 1 chain)
- Col3a1 (collagen type III alpha 1 chain)
- Crhr1 (corticotropin releasing hormone receptor 1)
- Crhr2 (corticotropin releasing hormone receptor 2)
- Crp (C-reactive protein)
- Cxcl1 (C-X-C motif chemokine ligand 1)
- Cxcl9 (C-X-C motif chemokine ligand 9)
- Cysltr1 (cysteinyl leukotriene receptor 1)
- Cysltr2 (cysteinyl leukotriene receptor 2)
- Defb5 (defensin beta 5)
- Gapdh (glyceraldehyde-3-phosphate dehydrogenase)
- Gc (vitamin D binding protein)
- Gsn (gelsolin)
- Hmox1 (heme oxygenase 1)
- Hp (haptoglobin)
- Icam1 (intercellular adhesion molecule 1)
- Ido1 (indoleamine 2,3-dioxygenase 1)
- Ifng (interferon gamma)
- Igf1 (insulin-like growth factor 1)
- Il15 (interleukin 15)
- Il15ra (interleukin 15 receptor subunit alpha)
- Il18 (interleukin 18)
- Il27 (interleukin 27)
- Il6 (interleukin 6)
- Inhba (inhibin subunit beta A)
- Irak3 (interleukin-1 receptor-associated kinase 3)
- Irak4 (interleukin-1 receptor-associated kinase 4)
- Itgb2 (integrin subunit beta 2)
- Lamp1 (lysosome associated membrane protein 1)
- Lef1 (lymphoid enhancer binding factor 1)
- Lep (leptin)
- Lepr (leptin receptor)
- Lgals3 (galectin 3)
- Lgals9 (galectin 9)
- Mapk1 (mitogen activated protein kinase 1)
- Mapk3 (mitogen activated protein kinase 3)
- Marco (macrophage receptor with collagenous structure)
- Masp2 (MBL associated serine protease 2)
- Mbl2 (mannose binding lectin 2)
- Mir155 (microRNA 155)
- Mmp2 (matrix metallopeptidase 2)
- Mmp9 (matrix metallopeptidase 9)
- Ncr1 (natural cytotoxicity triggering receptor 1)
- Nfkbia (NFKB inhibitor alpha)
- Nod2 (nucleotide-binding oligomerization domain containing 2)
- Nos2 (nitric oxide synthase 2)
- Ntrk2 (neurotrophic receptor tyrosine kinase 2)
- Pdcd1 (programmed cell death 1)
- Pik3cd (phosphatidylinositol-4,5-bisphosphate 3-kinase, catalytic subunit delta)
- Pik3cg (phosphatidylinositol-4,5-bisphosphate 3-kinase, catalytic subunit gamma)
- Pten (phosphatase and tensin homolog)
- Rela (RELA proto-oncogene, NF-kB subunit)
- Ripk3 (receptor-interacting serine-threonine kinase 3)
- RT1-Ba (RT1 class II, locus Ba)
- RT1-Bb (RT1 class II, locus Bb)
- RT1-Db1 (RT1 class II, locus Db1)
- Sele (selectin E)
- Serping1 (serpin family G member 1)
- Sftpd (surfactant protein D)
- Sirt1 (sirtuin 1)
- Snai1 (snail family transcriptional repressor 1)
- Socs1 (suppressor of cytokine signaling 1)
- Sting1 (stimulator of interferon response cGAMP interactor 1)
- Tirap (TIR domain containing adaptor protein)
- Tlr4 (toll-like receptor 4)
- Tlr9 (toll-like receptor 9)
- Trem1 (triggering receptor expressed on myeloid cells 1)
- Twist1 (twist family bHLH transcription factor 1)
- Vcam1 (vascular cell adhesion molecule 1)
- Zeb1 (zinc finger E-box binding homeobox 1)
- Zeb2 (zinc finger E-box binding homeobox 2)
